GAD Gene-Disease Associations
Organism: Homo sapiens
Source: Harmonizome
Gene-disease associations curated from genetic association studies

## gastritis; peptic ulcer; precancerous conditions; stomach neoplasms
disease cluster belonging to disease group cancer (Genetic Association Database)
Genes: CCND1

## dermatitis, contact; hand dermatoses
disease cluster belonging to disease group immune (Genetic Association Database)
Genes: FLG

## non-syndromic oligodontia
disease cluster belonging to disease group developmental (Genetic Association Database)
Genes: PAX9

## obesity; psoriasis
disease cluster belonging to disease group metabolic (Genetic Association Database)
Genes: HLA-C

## alcoholism; alcohol withdrawal
disease cluster belonging to disease group chemdependency (Genetic Association Database)
Genes: DBH

## p300 potentials
disease cluster belonging to disease group neurological (Genetic Association Database)
Genes: DRD3

## neoplasm metastasis; stomach neoplasms
disease cluster belonging to disease group cancer (Genetic Association Database)
Genes: KRAS

## aspergillosis; aspergillosis, allergic bronchopulmonary; lung diseases, fungal
disease cluster belonging to disease group infection (Genetic Association Database)
Genes: TLR2, TLR4, TLR9

## bronchiolitis; disease susceptibility; respiratory syncytial virus infections
disease cluster belonging to disease group infection (Genetic Association Database)
Genes: CCL5

## beta(0)-thalassemia
Genes: BCL11A, HBBP1, HBS1L, MYB

## cardiovascular diseases; neoplasms, testis; testicular neoplasms
disease cluster belonging to disease group cardiovascular (Genetic Association Database)
Genes: SERPINE1

## apoplexy; brain ischemia; carotid artery, internal, dissection; hyperhomocysteinemia; stroke; vertebral artery dissection
disease cluster belonging to disease group cardiovascular (Genetic Association Database)
Genes: CBS, MTHFR

## hiv infections; leukopenia
disease cluster belonging to disease group infection (Genetic Association Database)
Genes: ACKR1

## common variable immunodeficiency; hemochromatosis
disease cluster belonging to disease group immune (Genetic Association Database)
Genes: HLA-A, HLA-B

## body mass; obesity
disease cluster belonging to disease group metabolic (Genetic Association Database)
Genes: MC4R, NR3C1

## transfusion-dependent hb h disease
disease cluster belonging to disease group other (Genetic Association Database)
Genes: HBB

## brain injuries; wounds, penetrating
disease cluster belonging to disease group neurological (Genetic Association Database)
Genes: BDNF

## diabetes, type 2; glucose; hba1c
disease cluster belonging to disease group metabolic (Genetic Association Database)
Genes: IDE

## matrix metalloproteinase
disease cluster belonging to disease group metabolic (Genetic Association Database)
Genes: MATR3, MMP3, MMP9

## recurrent or chronic idiopathic pancreatitis
disease cluster belonging to disease group other (Genetic Association Database)
Genes: CFTR

## huntington disease; myoclonic cerebellar dyssynergia; spinocerebellar ataxias
disease cluster belonging to disease group neurological (Genetic Association Database)
Genes: ATN1, JPH3, TBP

## carcinoma, hepatocellular; hepatitis c; iron overload; lcc - liver cell carcinoma; liver cirrhosis; liver neoplasms
disease cluster belonging to disease group cancer (Genetic Association Database)
Genes: HFE

## acyl-coa dehydrogenase (scad) deficiency
disease cluster belonging to disease group metabolic (Genetic Association Database)
Genes: ACADS

## sleep initiation and maintenance disorders
Genes: HTR2A, MIR182, SLC6A4

## childhood asthma.
disease cluster belonging to disease group immune (Genetic Association Database)
Genes: GSTM1, NQO1

## orolaryngeal cancer
disease cluster belonging to disease group cancer (Genetic Association Database)
Genes: EPHX1, GSTM1, UGT1A10

## lower plasma triglyceride levels and increased promoter activity
disease cluster belonging to disease group other (Genetic Association Database)
Genes: LPL

## lung diseases, interstitial; scleroderma, diffuse; scleroderma, limited
disease cluster belonging to disease group unknown (Genetic Association Database)
Genes: TRBV20-1, TRBV3-1

## tuberous sclerosis phenotypes
disease cluster belonging to disease group other (Genetic Association Database)
Genes: TSC2

## coronary artery disease; erectile dysfunction
disease cluster belonging to disease group cardiovascular (Genetic Association Database)
Genes: NOS3

